KURAIDIN
Homo sapiens, DSigDB

Evidence: Therapeutic Target Database

Inhibitor (6):
PDE3A PDE4A PDE4B PDE5A SLC5A1 SLC5A2
